# Fetal Development-L2-Intestine-Stromal Cells

Organism: Homo sapiens
Source: Enrichr library Azimuth 2023
Set type: marker genes of a cell type
Resource: https://azimuth.hubmapconsortium.org/

Genes (9):
- CDH13 (cadherin 13)
- COL1A1 (collagen type I alpha 1 chain)
- CXCL14 (C-X-C motif chemokine ligand 14)
- FENDRR (FOXF1 adjacent non-coding developmental regulatory RNA)
- FNDC1 (fibronectin type III domain containing 1)
- GPC6 (glypican 6)
- SHANK2 (SH3 and multiple ankyrin repeat domains 2)
- THSD4 (thrombospondin type 1 domain containing 4)
- UNC5D (unc-5 netrin receptor D)
